Organism: Rattus norvegicus
Source: Alliance of Genome Resources disease annotations
Evidence codes: IEA electronic annotation

Associated genes (1):
- Cdh3 (cadherin 3): implicated via orthology, IEA based on CDH3 (Hsa)

Disease: congenital hypotrichosis with juvenile macular dystrophy
A hypotrichosis that has material basis in a autosomal recessive mutation of the CDH3 gene on chromosome 16q22.1.
Identifier: DOID:0110711
Synonyms: HJMD; hypotrichosis with cone-rod dystrophy; hypotrichosis with juvenile macular dystrophy; juvenile macular degeneration and hypotrichosis; juvenile macular dystrophy and congenital hypotrichosis
Parent terms: is a autosomal recessive disease; is a physical disorder; is a macular degeneration; is a hypotrichosis
